(2R)-2-hydroxycarboxylate dehydrogenase activity
Rattus norvegicus, Gene Ontology annotations

Catalysis of the activity: a (2R)-2-hydroxycarboxylate + FAD + H+ = a 2-oxocarboxylate + FADH2.

Identifier: GO:0140174
Parent terms: is a (2R)-oxo-acid reductase activity
Aspect: molecular function
Evidence codes: ISO sequence orthology

Genes annotated directly (1):
- Ldhd (lactate dehydrogenase D): enables, ISO
